# MTERF2 (mitochondrial transcription termination factor 2)

Organism: Homo sapiens
Source: ChEA3 tissue library, muscle
Content: genes co-expressed with the factor in samples of this tissue

Co-expressed genes (300):
TRO SNHG33 C19orf81 TUBA5P CYP2C8 SFTPA1 GYPB LNP1 AD000671.6 AC003002.4 NPM1P14 HPGDS PMS2P7 RFESD PMS2P2 AHSP ABCB5 MFSD8 CTD-2554C21.1 C19orf44 SCUBE2 HOXA10-HOXA9 UBAP2 ZBED8 P2RY12
AL358852.1 CCDC134 AC104389.1 ZSCAN23 WBP1 CEP83 RP5-874C20.8 C2CD4B CYP2D7 DBP RP1-169K13.3 H2BC6 KLHL35 HES7 CCAR1 ZIC4 ZNF628 RTL1 RBM14-RBM4 CTD-3105H18.16 HBZ RBMX UNC5CL RETN RP11-589N15.1
TRGV10 AC006427.2 CTD-2213F21.1 LONRF2P2 TMCC1P1 MARK3P3 RP11-347H15.2 H2BP2 PCMTD1P7 RP1-261G23.4 RP11-511I11.1 OR7E148P DNAJB5P1 RP11-701H24.9 NEK8 H3C6 VN2R19P EXOC5P1 PROCA1 RP11-342F17.2 PRSS57 MSGN1 ARHGAP11B FRMPD2B RP11-318A15.7
RP11-1K3.1 GSTA9P F9 RP5-1132H15.3 QRICH1 RP11-259P6.3 SCGN DDX39B AC010522.1 CR1L CYB5D2 SLC16A14 CTC1 SKIDA1 SYCP3 VSIG8 H4C9 WRAP53 MRPL55 DNAJC17 SDR16C5 HES1 BOLA1 H2BC7 HEMGN
RP11-567M21.3 AC008686.1 RP5-875O13.7 TMEM107 CCNB3 CLDND2 IP6K2 DNAI7 SETP5 P2RY13 RPL21 BLTP3A NOP58 AC003002.6 EPHX3 H2BC15 SEPTIN7P9 CAPSL RP11-54D18.2 CPA5 CDPF1 EIF4A2 PDE6B XXBAC-BPG248L24.12 H1-12P
HPCA CDC5L H2AC12 ADGRE3 RP11-490K7.4 NUDT4B NUDT4P2 SEPTIN7P3 ITGB1BP2 TMC5 CATIP LRRC37A9P CD80 CSKMT CHST8 AGTR2 RANBP1 METTL14 DKC1 NCF1B RPS3P7 FRMD7 COX7C H2BC21 MAGED4
RP11-475E11.9 NPHP3-ACAD11 SPAG6 CCDC28A-AS1 SUGP1 DLX6 H4C16 SMIM21 FDXACB1 GRM3 ATRIP CTD-2349B8.1 FOXD4L1 H2BC18 ANKRD34A IWS1 TTC33 GFRAL DSCAML1 SEMA4A NOP56 AC018755.18 GBP1P1 TRMT10A GFAP
PNISR GNL3 C8orf44-SGK3 GYPA C12orf57 SLU7 RPS2P45 DAAM1 RYKP1 LUC7L3 U91328.2 UST SCAND3 CCDC142 C9 ZNF566 EMX2 ING4 UBTFL11 HBE1 POU3F1 TRAF6 TEFM COL6A4P2 SOX3
CCNL1 FCGR2A KCNMB2 NDUFS7 KCNJ1 H2BC8 H2AC25 THAP12P7 USP43 MTCO1P11 CFAP210 AC007906.1 TEX22 ACAD10 AC004980.7 RP11-744K17.8 PANO1 RP11-729L2.2 RP11-342F17.1 CETN3 AGAP14P GCM1 PCDHB4 DUSP15 RP11-1305N21.3
AP4S1 RP11-834C11.7 S100A12 SOWAHA AC083899.1 RHOF RP11-174O3.3 EPM2AIP1 AKAP3 USP51 MARK1 ZMYM2 PHB2 TRIM45 ZBED8L FXYD6 TRIM13 RBAK-RBAKDN MAGIX ZNF586 TEX56P PAFAH2 IL23A METTL15 DPY19L2P3
RP11-301M17.1 KMT5B GCOM1 FUT2BP BPIFB1 GAB1 TRGV9 FRS2 PPP1R16B ZNF696 NUDT12 ARHGAP44 PRPF3 H4C5 CEP170P1 LRRC37A3 ZNF197 SMG8 ZNF449 RP11-74C1.2 LRRC36 SLC9B1 ADGRF3 MTRNR2L3 TAF1D
PHOSPHO1 ATP5MC3 FAM110B GDF9 RBM5 RPL37AP1 RP11-724O16.1 ZSCAN9 H3C10 AC004386.4 PABPC5 MAB21L1 LRP2BP CCR10 MEF2A POU2F3 PSG11 SMIM5 YY1AP1 DNAJC27 ZNF75A TTPA MRPS28 SETDB1 AMT
